GO term: DNA topological change
Species: Macaca mulatta
Database: Gene Ontology annotations
Description: The process in which a transformation is induced in the topological structure of a double-stranded DNA helix, resulting in a change in linking number.
Identifier: GO:0006265
Parent terms: is a DNA metabolic process; is a DNA conformation change
Aspect: biological process
Evidence codes: IBA biological aspect of ancestor; IEA electronic annotation; ISS sequence or structural similarity

Genes annotated directly (4):
- ERCC3 (ERCC excision repair 3, TFIIH core complex helicase subunit): involved in, IEA
- HMGB2 (high mobility group box 2): involved in, ISS
- TOP2A (DNA topoisomerase II alpha): involved in, IEA
- TOP2B (DNA topoisomerase II beta): involved in, IEA

Genes annotated directly: involved in, IEA; IBA (4):
- TOP3A (DNA topoisomerase III alpha)
- TOP1 (DNA topoisomerase I)
- TOP3B (DNA topoisomerase III beta)
- TOP1MT (DNA topoisomerase I mitochondrial)
